Ctgf
Mus musculus, miEAA, NPInter mature

microRNAs (7):
mmu-miR-1197-3p, mmu-miR-149-5p, mmu-miR-1951, mmu-miR-378a-3p, mmu-miR-431-3p, mmu-miR-763, mmu-miR-878-3p
